# Severe hypoxic ischemic encephalopathy

Organism: Homo sapiens
Source: DisGeNET, all sources
Class: Disease or Syndrome

Score below 0.1, mostly text-mined (6):
ACTB, ADM, EPO, HMBS, S100B, POTEF

UMLS: C2712360
